GO term: aminophospholipid translocation
Species: Macaca mulatta
Database: Gene Ontology annotations
Description: The movement of an aminophospholipid molecule from one leaflet of a membrane bilayer to the opposite leaflet.
Identifier: GO:0140331
Parent terms: is a aminophospholipid transport; is a phospholipid translocation
Aspect: biological process
Evidence codes: IEA electronic annotation

Genes annotated directly (3):
- ATP11A (ATPase phospholipid transporting 11A): involved in, IEA
- ATP11C (ATPase phospholipid transporting 11C): involved in, IEA
- ATP8A1 (ATPase phospholipid transporting 8A1): involved in, IEA
